Gene set: regulation of cell morphogenesis involved in differentiation (GO:0010769)
Species: Drosophila melanogaster
Database: FlyEnrichr library GO Biological Process 2018
Set type: genes annotated to a Gene Ontology biological process

Genes (38):
- Dlic (Dynein light intermediate chain)
- Rok (Rho kinase)
- Fmr1 (Fragile X messenger ribonucleoprotein 1)
- unc-104 (uncoordinated-104)
- Hecw (Hecw ubiquitin protein ligase)
- tutl (turtle)
- cv-c (crossveinless c)
- fry (furry)
- Rho1 (Rho1)
- ssh (slingshot)
- eve (even skipped)
- kn (knot)
- pbl (pebble)
- DAAM (Dishevelled Associated Activator of Morphogenesis)
- Pak (p21-activated kinase)
- Nedd4 (Nedd4)
- stan (starry night)
- trio (trio)
- Efhc1
- Trim9 (Tripartite motif containing 9)
- Rac1 (Rac1)
- Pak3 (Pak3)
- Dscam1 (Down syndrome cell adhesion molecule 1)
- Cdc42 (Cell division cycle 42)
- sav (salvador)
- Rac2 (Rac2)
- Lis-1 (Lissencephaly-1)
- wts (warts)
- ss (spineless)
- RhoGEF2 (Rho guanine nucleotide exchange factor 2)
- LIMK1 (LIM domain kinase 1)
- fra (frazzled)
- RhoGAPp190 (Rho GTPase activating protein p190)
- sif (still life)
- vvl (ventral veins lacking)
- CadN (Cadherin-N)
- trc (tricornered)
- babos (babos)
